triple-A syndrome
Rattus norvegicus, Rat Genome Database disease ontology annotations

A syndrome characterized by achalasia, adrenal insufficiency and alacrima and has material basis in mutations in the AAAS gene that encodes ALADIN within the nuclear envelope and results in dysfunction of the autonomic nervous system.

Identifier: DOID:0050602
Synonyms: AAAS; AAAS-RELATED CONDITION; AAAS-RELATED DISORDERS; AAA syndrome; ACHALASIA-ADDISONIANISM-ALACRIMA (TRIPLE-A) SYNDROME; achalasia-addisonianism-alacrima syndrome
Parent terms: is a autosomal recessive disease; is a syndrome; is a Adrenal Insufficiency; is a achalasia
Evidence codes: ISO sequence orthology

Genes annotated directly (1):
- Aaas (aladin WD repeat nucleoporin): ISO from OMIM; ISO from ClinVar PMID:11062474; ISO from CTD PMID:17853339
